microRNA set: ATRNL1
Species: Homo sapiens
Database: miEAA, NPInter mature

microRNAs (227):
hsa-miR-101-3p, hsa-miR-103a-2-5p, hsa-miR-103b, hsa-miR-106a-3p, hsa-miR-107, hsa-miR-1183, hsa-miR-1200, hsa-miR-1206, hsa-miR-1208, hsa-miR-124-3p, hsa-miR-1256, hsa-miR-125a-3p, hsa-miR-125b-2-3p, hsa-miR-1261, hsa-miR-1266-5p, hsa-miR-1267, hsa-miR-1270, hsa-miR-1271-5p, hsa-miR-1276, hsa-miR-1279, hsa-miR-1281, hsa-miR-1297, hsa-miR-130a-3p, hsa-miR-1324, hsa-miR-136-3p,
hsa-miR-137-3p, hsa-miR-138-1-3p, hsa-miR-140-3p, hsa-miR-141-3p, hsa-miR-142-3p, hsa-miR-143-3p, hsa-miR-144-3p, hsa-miR-148a-3p, hsa-miR-148b-3p, hsa-miR-152-3p, hsa-miR-153-3p, hsa-miR-155-3p, hsa-miR-15a-3p, hsa-miR-15b-3p, hsa-miR-16-1-3p, hsa-miR-16-2-3p, hsa-miR-181a-3p, hsa-miR-181b-5p, hsa-miR-181c-3p, hsa-miR-181d-5p, hsa-miR-182-3p, hsa-miR-186-3p, hsa-miR-18a-3p, hsa-miR-18b-3p, hsa-miR-18b-5p,
hsa-miR-190a-5p, hsa-miR-190b-5p, hsa-miR-1911-3p, hsa-miR-1915-3p, hsa-miR-194-5p, hsa-miR-195-3p, hsa-miR-1972, hsa-miR-200a-3p, hsa-miR-200b-3p, hsa-miR-202-3p, hsa-miR-205-3p, hsa-miR-2053, hsa-miR-20a-3p, hsa-miR-20b-3p, hsa-miR-214-3p, hsa-miR-216a-3p, hsa-miR-216b-5p, hsa-miR-217-5p, hsa-miR-218-1-3p, hsa-miR-221-3p, hsa-miR-222-3p, hsa-miR-224-3p, hsa-miR-23a-3p, hsa-miR-23b-3p, hsa-miR-25-3p,
hsa-miR-26a-2-3p, hsa-miR-26b-3p, hsa-miR-27a-3p, hsa-miR-27b-3p, hsa-miR-297, hsa-miR-298, hsa-miR-302c-3p, hsa-miR-3120-3p, hsa-miR-3121-3p, hsa-miR-3123, hsa-miR-3126-3p, hsa-miR-3127-5p, hsa-miR-3130-3p, hsa-miR-3133, hsa-miR-3137, hsa-miR-3138, hsa-miR-3145-3p, hsa-miR-3147, hsa-miR-3149, hsa-miR-3159, hsa-miR-3166, hsa-miR-3175, hsa-miR-3185, hsa-miR-3187-3p, hsa-miR-3194-5p,
hsa-miR-32-3p, hsa-miR-3200-3p, hsa-miR-3201, hsa-miR-335-3p, hsa-miR-337-3p, hsa-miR-338-3p, hsa-miR-33a-3p, hsa-miR-342-3p, hsa-miR-34c-3p, hsa-miR-361-3p, hsa-miR-363-3p, hsa-miR-367-3p, hsa-miR-374a-3p, hsa-miR-376a-3p, hsa-miR-376b-3p, hsa-miR-377-3p, hsa-miR-378a-3p, hsa-miR-379-3p, hsa-miR-380-3p, hsa-miR-409-3p, hsa-miR-410-3p, hsa-miR-411-3p, hsa-miR-412-3p, hsa-miR-424-3p, hsa-miR-425-3p,
hsa-miR-4262, hsa-miR-4267, hsa-miR-4269, hsa-miR-4270, hsa-miR-4282, hsa-miR-4297, hsa-miR-4305, hsa-miR-4307, hsa-miR-4310, hsa-miR-4311, hsa-miR-4317, hsa-miR-4328, hsa-miR-433-3p, hsa-miR-448, hsa-miR-452-3p, hsa-miR-455-3p, hsa-miR-466, hsa-miR-4735-5p, hsa-miR-485-3p, hsa-miR-486-3p, hsa-miR-488-3p, hsa-miR-493-3p, hsa-miR-494-3p, hsa-miR-497-3p, hsa-miR-499a-3p,
hsa-miR-505-3p, hsa-miR-508-3p, hsa-miR-509-3-5p, hsa-miR-509-3p, hsa-miR-513a-3p, hsa-miR-513b-5p, hsa-miR-514a-3p, hsa-miR-515-3p, hsa-miR-517b-3p, hsa-miR-519e-3p, hsa-miR-522-3p, hsa-miR-542-3p, hsa-miR-543, hsa-miR-544a, hsa-miR-548a-3p, hsa-miR-548a-5p, hsa-miR-548b-3p, hsa-miR-548c-3p, hsa-miR-548d-3p, hsa-miR-548e-3p, hsa-miR-548f-3p, hsa-miR-548g-3p, hsa-miR-548h-5p, hsa-miR-548i, hsa-miR-548j-5p,
hsa-miR-548k, hsa-miR-548m, hsa-miR-548p, hsa-miR-548w, hsa-miR-548x-3p, hsa-miR-549a-3p, hsa-miR-552-3p, hsa-miR-556-3p, hsa-miR-559, hsa-miR-568, hsa-miR-569, hsa-miR-576-3p, hsa-miR-579-3p, hsa-miR-580-3p, hsa-miR-582-3p, hsa-miR-584-5p, hsa-miR-586, hsa-miR-589-3p, hsa-miR-590-3p, hsa-miR-591, hsa-miR-620, hsa-miR-625-3p, hsa-miR-628-3p, hsa-miR-630, hsa-miR-635,
hsa-miR-636, hsa-miR-643, hsa-miR-646, hsa-miR-649, hsa-miR-653-5p, hsa-miR-655-3p, hsa-miR-656-3p, hsa-miR-671-3p, hsa-miR-675-3p, hsa-miR-7-1-3p, hsa-miR-7-2-3p, hsa-miR-758-3p, hsa-miR-764, hsa-miR-770-5p, hsa-miR-802, hsa-miR-877-3p, hsa-miR-889-3p, hsa-miR-890, hsa-miR-92a-1-5p, hsa-miR-92b-3p, hsa-miR-93-3p, hsa-miR-934, hsa-miR-935, hsa-miR-936, hsa-miR-939-5p,
hsa-miR-942-5p, hsa-miR-96-3p
